Organism: Homo sapiens
Source: ChEA3 tissue library, adipose
Content: genes co-expressed with the factor in samples of this tissue

Co-expressed genes (300):
CAPN13, PALM3, IGFN1, MUC6, CELF3, REXO1L6P, KLK15, CT476828.21, CT476828.5, RP11-98J23.1, U82671.8, PDX1, FOXP3, KRTAP10-10, PNMA5, GFY, PLA2G2F, PRR36, CPNE6, KLK4, RTP5, RP11-989E6.11, ZAN, SPATA31B1P, GPR179,
DDX11L16, GOLGA6L2, GRM4, OTOG, AC069513.1, HTR3C, KCNC1, MFRP, EPHA8, RP11-24M17.5, DNAJB8, SCRT2, PAX2, RP11-794P6.2, LHFPL4, SLC22A8, RBBP8NL, APOC2, LL0XNC01-16G2.1, CYP2A13, RP11-823P9.3, KNCN, GNG13, TMEM179, ZDHHC22,
DNM1P31, MUC2, CHRNA4, RP3-407E4.3, BEGAIN, POM121L3P, RP11-1023L17.2, GOLGA6D, C3P1, CYP2F1, PROM2, ACTL11P, MUC4, RP11-104H15.12, ABC13-47488600E17.1, ALG3P1, SLC23A1, CYP2A7P1, USP17L11, FOXI2, PLK5, FGD5P1, TMEM91, RP11-404K5.2, C16orf96,
POM121L6P, SPMAP2, SPATA31A1, HTR1A, TULP1, JPH4, FEV, U82695.5, LLNLR-304A6.2, CGB7, KCNH4, PGLYRP2, C19orf84, CARMIL3, EMX1, CACNA1F, SLC6A11, CYP11B1, DNM1P34, B3GALT5, KCNJ9, GPR148, PAX4, OPN1MW, MUC12,
TMEM235, CFAP99, HRH3, SPATA31E3P, CPLX2, KRTAP10-11, GOLGA8G, FOXN1, MUC3A, GGT1, SLC6A7, ACTL9, KLK2, CACNA1B, RP1L1, AC009299.4, ATP6V0CP1, PRR21, PNCK, AC079355.1, DISP3, RP11-216N14.5, SLC6A3, ZIC3, HTR6,
GGT6, AQP6, KRTAP10-3, MAGEC3, KLK3, HOXB1, GRID2IP, SLC34A1, COL2A1, SACK1C, RP11-147B8.4, NCAN, CIMIP5, MPIG6B, TUBB4A, EIF4E1B, AC026369.1, DAO, ST8SIA2, TMPRSS6, EPS8L3, RASGEF1A, ASIC4, OTX1, ACTL6B,
FOXB1, SLC12A3, SCRT1, MUC5B, PAK6, C10orf71, MAGEA4, B4GALNT3, RP11-382D8.5, CATSPERG, GOLGA6L1, HNF1A, CT476828.20, VRTN, NAT16, GGT3P, AC105339.1, KCNT1, CACNG8, PRSS27, ONECUT3, KRTAP10-9, HAP1, RP11-798K23.3, HCN4,
INHBC, AC114783.1, BSND, COX6B2, LRTM2, CCDC33, GRM2, REXO1L1P, IFNL3, LRFN2, USP17L23, SYTL1, IGFL1, PLEKHS1, MUC17, PSMB11, RP11-797H7.1, SYT3, C13orf42, ODAD1, RP11-483E23.2, SOHLH1, FAM169BP, TLCD3B, ZFHX2,
CALB1, CBLC, MAPK4, CARMIL2, ODAD3, KLHL35, ESPNP, DUOXA1, PRSS45P, TBX6, RP11-240B13.2, SLC47A2, IGDCC3, GSX1, GJB4, TTC9B, AMHR2, GABRP, KCNJ11, MAB21L4, GOLGA6L22, RP11-432M8.5, STRC, FBN3, SLC6A10P,
INAVA, SDK2, RP11-21G15.1, SPACA6, IGLON5, SEZ6L, OPTC, SDR42E2, CYP8B1, FGF22, MUCL3, DBF4B, LPA, AC008132.13, ASCL1, OR10H5, RP11-848G14.5, GOLGA6L17P, GPR55, UCN3, RUFY4, NPBWR2, PPP2R2C, PRSS22, SPATA31D3,
SIAH3, NIBAN3, PRR30, MAGIX, MUC5AC, OR5BD1P, RCVRN, RP11-599B13.9, KEL, TNFRSF13B, CDK5R2, PCSK5, TP53TG3HP, CASP14, KRT9, ATP1A3, TEX13B, CRB3, PRSS33, CICP11, RP11-342M3.2, MROH7, OR7E129P, CHDH, FAM131C,
SCGB3A2, B3GNT6, CUX2, FOXG1, KCND1, HMGB1P39, FUT3, USP17L24, USP17L25, USP17L26, DUSP26, CCDC27, NALF2, MTND6P8, TBC1D27P, GRIK4, CRX, FAM90A27P, SLC22A7, KCNA7, PLEKHD1, RSPO4, RSPH10B2, LMX1B, LMTK3

Transcription factor: ONECUT1 (one cut homeobox 1)
